# histone H3 kinase activity

Organism: Homo sapiens
Source: Harmonizome dataset GO Molecular Function Annotations 2025
Set type: molecular function
Association: gene-molecular function associations from curated gene annotations
Measurement: association by literature curation

Genes (11):
- CHEK1 (checkpoint kinase 1)
- DYRK1A (dual specificity tyrosine phosphorylation regulated kinase 1A)
- HASPIN (histone H3 associated protein kinase)
- JAK2 (Janus kinase 2)
- PKM (pyruvate kinase M1/2)
- PKN1 (protein kinase N1)
- PRKCA (protein kinase C alpha)
- PRKCB (protein kinase C beta)
- RPS6KA4 (ribosomal protein S6 kinase A4)
- RPS6KA5 (ribosomal protein S6 kinase A5)
- VRK1 (VRK serine/threonine kinase 1)

Link: http://amigo.geneontology.org/amigo/term/GO:0140996
